Palate fistula
Homo sapiens, Human Phenotype Ontology gene annotations

A fistula which connects the oral cavity and the pharyngeal area via the aspects of the soft palate.

Identifier: HP:0010294
Parent terms: is a Abnormal palate morphology

Genes with this phenotype in their diseases (13):
- ARHGAP29 (Rho GTPase activating protein 29): Cleft lip/palate (ORPHA:199306, occasional)
- ARHGEF38 (Rho guanine nucleotide exchange factor 38): Cleft lip/palate (ORPHA:199306, occasional)
- BMP4 (bone morphogenetic protein 4): Cleft lip/palate (ORPHA:199306, occasional)
- CDH1 (cadherin 1): Cleft lip/palate (ORPHA:199306, occasional)
- COBLL1 (cordon-bleu WH2 repeat protein like 1): Cleft lip/palate (ORPHA:199306, occasional)
- DLG1 (discs large MAGUK scaffold protein 1): Cleft lip/palate (ORPHA:199306, occasional)
- DLX4 (distal-less homeobox 4): orofacial cleft 15 (OMIM:616788, 1/2); Cleft lip/palate (ORPHA:199306, occasional)
- IRF6 (interferon regulatory factor 6): Cleft lip/palate (ORPHA:199306, occasional)
- MSX1 (msh homeobox 1): Cleft lip/palate (ORPHA:199306, occasional)
- NECTIN1 (nectin cell adhesion molecule 1): Cleft lip/palate (ORPHA:199306, occasional)
- PDGFRA (platelet derived growth factor receptor alpha): Cleft lip/palate (ORPHA:199306, occasional)
- RIC1 (RIC1 partner of RAB6A GEF complex): Cleft lip/palate (ORPHA:199306, occasional)
- TP63 (tumor protein p63): Cleft lip/palate (ORPHA:199306, occasional)
